otitis externa
Mus musculus, Alliance of Genome Resources disease annotations

An external ear disease that involves inflammation of the outer ear and ear canal. It can be caused by active bacterial or fungal infections.

Identifier: DOID:9463
Synonyms: external otitides; external otitis; swimmer's ear
Parent terms: is a external ear disease; is a Otitis
Evidence codes: IEA electronic annotation

Associated genes (1):
- Crp (C-reactive protein, pentraxin-related): marker via orthology, IEA based on CRP (Hsa)
